microRNA set: ZHX1
Species: Homo sapiens
Database: miEAA, miRTarBase mature

microRNAs (10):
- hsa-miR-103a-3p
- hsa-miR-199a-3p
- hsa-miR-2681-5p
- hsa-miR-32-5p
- hsa-miR-373-3p
- hsa-miR-4263
- hsa-miR-5591-3p
- hsa-miR-576-5p
- hsa-miR-660-5p
- hsa-miR-6823-5p
